Beta-Ureidopropionase Deficiency
Homo sapiens, Rat Genome Database disease ontology annotations

Identifier: DOID:9000223
Synonyms: DEFICIENCY OF BETA-UREIDOPROPIONASE; UPB1D; UPB1-RELATED CONDITION
Parent terms: is a movement disease; is a purine-pyrimidine metabolic disorder; is a Multiple Abnormalities; is a brain disease
Evidence codes: EXP inferred from experiment; IAGP association of genotype and phenotype

Genes annotated directly (1):
- UPB1 (beta-ureidopropionase 1): EXP from CTD; IAGP from ClinVar; IAGP from OMIM; 5 more
